Organism: Mus musculus
Source: miEAA, NPInter precursor

microRNAs (2):
mmu-mir-224, mmu-mir-214

microRNA set: NONMMUG004314
